Organism: Mus musculus
Source: Enrichr library miRTarBase 2017
Set type: experimentally supported targets of a microRNA
Resource: http://mirtarbase.mbc.nctu.edu.tw/

Genes (30):
Epha4, Lsm6, Slco5a1, Ret, Ranbp17, Neurod6, Mef2c, Tmem179, Runx1, Trem1, Wars2, Ttyh1, Jph1, Lifr, Elk1, Sox11, Pparg, Pcdhb4, Bmal1, Smad5, Smad3, Zfp329, Cxcr2, Smad4, Csnk1e,
Cxcl12, Mrpl35, Rprd1a, Cblb, Dtna

Gene set: mmu-miR-27b-3p
